spontaneous hematomas
Homo sapiens, Harmonizome dataset HPO Gene-Disease Associations

Spontaneous development of hematomas (hematoma) or bruises without significant trauma. (Human Phenotype Ontology, HP_0007420)

Link: http://compbio.charite.de/hpoweb/showterm?id=HP:0007420
Set type: phenotype
Association: gene-phenotype associations by mapping disease genes to disease phenotypes
Measurement: association by data aggregation

Genes (22):
ACVRL1 ATP7A ENG F13A1 GDF2 MT-CO1 MT-CO2 MT-CO3 MT-ND1 MT-ND4 MT-ND5 MT-ND6 MT-TF MT-TH MT-TL1 MT-TQ MT-TS1 MT-TS2 MT-TW SMAD4 WAS WIPF1
